# Dmel\CG9609 (uncharacterized protein)

Organism: Drosophila melanogaster
Source: TFLink, small- and large-scale evidence

Targets (34):
Ssl1, Vha16-5, crp, CG8372, CG5611, CG12935, CG1275, isoQC, CHMP2B, pkaap, Elp5, mRpL23, CG12299, RpL28, eIF1, Shc, CG43293, glo, CG8353, Tcs5, COX5A, Ugalt, sp3, CG8360, Asator,
CG32176, D19B, HmgZ, eIF2Bbeta, Chro, Mtl, frc, MFS10, Fhos
